GO term: limb bud formation
Species: Danio rerio
Database: Gene Ontology annotations
Description: The process pertaining to the initial formation of a limb bud from unspecified parts. This process begins with the formation of a local condensation of mesenchyme cells within the prospective limb field, and ends when a limb bud is recognizable.
Identifier: GO:0060174
Synonyms: limb formation; limbbud formation
Parent terms: is a anatomical structure formation involved in morphogenesis; part of limb morphogenesis
Aspect: biological process
Evidence codes: IMP mutant phenotype

Genes annotated directly (1):
- tbx5a (T-box transcription factor 5a): acts upstream of or within, IMP PMID:12066188
